Factor: Setd2 (SET domain containing 2)
Species: Mus musculus
Database: ChIP-Atlas target genes
Method: ChIP-seq peaks within 5 kb of the transcription start site, averaged over public experiments; at most 1,000 genes are listed

Genes ranked by mean peak score (6):
Cldn34d, Tcstv3, Brox, Aida, Ulbp3, Acrbp
